Organism: Rattus norvegicus
Source: Alliance of Genome Resources disease annotations
Evidence codes: IEA electronic annotation; IEP expression pattern

Associated genes (2):
- Mthfr (methylenetetrahydrofolate reductase): implicated via orthology, IEA based on MTHFR (Hsa)
- Edn1 (endothelin 1): marker, IEP PMID:10217661

Further genes annotated to more specific terms (3):
Cd40, Sod1, Apoc3

Disease: renal artery disease
Pathological processes in any of the renal blood vessels
Identifier: DOID:2388
Synonyms: renal vascular disease; renal vascular diseases; renal vascular disorder; vascular disorder of kidney
Parent terms: is a artery disease; is a peripheral vascular disease; is a kidney disease
Child terms with annotated genes: renal artery obstruction (3)
